TCFL5 (transcription factor like 5)
Homo sapiens, ChEA3 tissue library, pancreas

Content: genes co-expressed with the factor in samples of this tissue

Co-expressed genes (300):
CDK1, SHCBP1, KIF18A, DONSON, GART, DTL, KIF14, CKAP2, BORA, CSE1L, ADSS2, MCM10, DSCC1, DLGAP5, HJURP, NCAPG2, TOPBP1, DSN1, BUB1, CDCA7L, WDHD1, MRGBP, ZW10, STIL, SIX1,
AURKA, RACGAP1, NUF2, TOP2A, NCAPG, DEPDC1, CDCA2, DBF4, CDC6, KIF11, FIGNL1, MCM6, RFWD3, DEK, ADORA2B, NDC1, RUMY1, E2F8, ACOT7, MTHFD1, EXO1, CCNA2, CKAP2L, ANLN, PLK4,
BZW2, TCF19, NOLC1, CDCA7, NT5E, USP1, NEMP2, ARHGAP11A, GINS1, HMMR, HASPIN, TTK, TEAD4, NCAPH, MSH2, KIF2C, CKAP5, MGAT5B, GMPS, ECT2, SMC4, DUXAP8, NCAPD2, NUSAP1, SAE1,
CEP55, FOXM1, MASTL, EPOP, BUB1B, CDC25B, RUMY4, LMNB2, SPDL1, RP11-545J16.1, CIP2A, UHRF1, LMNB1, PARPBP, ATIC, AATF, MCM3, PAICS, TMPO, BLM, TNFSF9, LIN9, KIF23, DLX1, AC243687.1,
CTNNBL1, ANP32E, SLCO1B7, PPM1G, ZMYM1, DARS2, RPA1, MYBL2, PRC1, EZH2, RAD54B, ZIC5, RAD18, CENPA, CD109, MCTS2, DIAPH3, DKC1, USP28, ASPM, DDIAS, MELK, NOC3L, COTL1, POLR1B,
SIX4, FANCM, TOP1, NEMP1, CENPH, SUPT16H, SLCO1B3, CDCA4, YBX1, ORC1, EMD, RUMY2, RAD54L, HOXA11, PRR11, IRAK1, ZNF488, SMS, SNX5, KIFC1, KNL1, POLQ, GPSM2, HEATR1, RRP1B,
UCK2, TOX2, ZNF887P, KIF20A, IPO11, MTHFD1L, ERCC6L, CDCA5, TEX19, ZNF367, EME1, E2F1, POGLUT3, ERI1, NDC80, TBCE, XPO1, DLAT, RUMY3, TPX2, NEK2, EIF2S2, KIF15, SPAG5, KIF20B,
DHFR, PALB2, FAM86JP, TRIM25, HNRNPA1P10, CDC25A, GEMIN5, E2F7, USP39, CENPI, MYC, E2F3, BIRC5, SMARCD2, PHLDA1, RFC3, FANCI, RCOR1, NPM1, KPNA4, SRPK1, NUDCD1, EN2, MYBL1, NCAPD3,
ATAD2, TRIP13, MRE11, RAD51, MND1, LBR, CCNE1, TFAP2A, MTMR1, CDCA8, C5orf34, KNSTRN, ZNF217, HOXB7, PRMT3, AHCY, NOB1, UBE2C, CIT, ANKRD27, TAF5, FBXO5, DNMT1, SGO2, KIF4A,
CPOX, CENPO, PCNA, DCLRE1B, PRIM2, FANCB, INTS13, RFC2, KMT5A, CBX3, LYAR, DHX33, AUNIP, PPAT, RYK, IL9RP3, LAS1L, G2E3, SERBP1, RAD51AP1, DNA2, LRP8, MTFR2, HMGB2, RAET1K,
PAK2, RPE, HENMT1, TICRR, SSRP1, HCN2, TAF4B, CGREF1, ARF6, CCT4, LGALS1, FEN1, CDC45, SEPTIN10, RP3-468K18.6, NEDD1, NUP160, LRPPRC, FOXK2, BRIP1, CYB5B, EED, SLC38A2, BCL2L12, SLC7A5P1,
EIF2S3, FAM81A, DCUN1D5, CGAS, CNOT6, WDR75, TFDP1, RFC4, IMMT, AGPAT1, SACK1D, HNRNPA3, UTP14A, GNL3LP1, P2RX5, THOC3, SLC35F2, PRIM1, ANAPC1, CTD-3199J23.6, ALYREF, HOXD12, CCT3, TAP2, SPIN4
